# vesicle-mediated transport (GO:0016192)

Organism: Caenorhabditis elegans
Source: WormEnrichr library Coexpression Predicted GO Biological Process 2018
Set type: genes predicted for the term from their co-expression with genes already linked to it

Genes (146):
stn-1, ccb-1, rimb-1, unc-25, unc-80, ckr-2, che-3, clp-4, tyra-3, M03C11.1, ehs-1, pde-3, ser-3, jnk-1, scrm-1, ckk-1, unc-41, dyn-1, snt-3, snn-1, cdka-1, unc-77, kcnl-2, unc-16, cle-1,
bug-1, sax-7, Y57G11C.33, ikke-1, ida-1, unc-103, dkf-2, ipla-2, pkc-1, npr-17, unc-26, npr-3, sulp-1, unc-10, rab-3, acr-19, snx-27, npr-18, amt-2, glr-1, zfp-1, cpna-5, mapk-15, gcy-19, lgc-30,
ric-7, egl-47, ubc-17, lgc-4, F10E7.9, nhr-6, sol-1, acy-2, npr-27, klc-2, npr-24, flp-1, ncx-4, qui-1, unc-18, aex-3, lst-4, ser-7, vab-1, lgc-38, marc-5, unc-119, lgc-56, cal-4, unc-14,
rgs-1, egl-27, pdfr-1, cmk-1, unc-73, unc-79, cha-1, ptp-3, pag-3, ZC266.1, mod-5, npr-16, osm-1, ceh-24, magi-1, rpm-1, tag-180, eipr-1, gpa-7, dop-5, glc-3, lgc-10, abts-3, syd-1, C33A11.2,
tli-1, trk-1, sad-1, ark-1, amt-3, lgc-39, gbb-2, lat-1, dop-2, tbc-8, daf-37, B0198.3, plc-1, osm-3, glr-5, gpcp-1, camt-1, pac-1, unc-13, mgl-3, rin-1, lin-59, nca-2, tol-1, egl-36,
acr-12, unc-94, rrf-2, casy-1, cab-1, unc-108, mtm-6, F54C9.7, gid-2, lgc-57, unc-2, rbf-1, gar-2, irk-1, dop-6, nsf-1, gpa-14, daf-5, daf-19, madd-4, lgc-58
